Organism: Mus musculus
Source: Gene Ontology annotations
Aspect: biological process
Evidence codes: IEP expression pattern; IMP mutant phenotype

Genes annotated directly (3):
- Atf2 (activating transcription factor 2): involved in, IMP (part of regulation of cell cycle checkpoint) PMID:18638549
- Cer1 (cerberus 1, DAN family BMP antagonist): involved in, IEP PMID:19113921
- Nppc (natriuretic peptide type C): involved in, IMP PMID:11259675

GO term: growth plate cartilage chondrocyte proliferation
The multiplication or reproduction of chondrocytes in a growing endochondral bone, resulting in the expansion of a cell population.
Identifier: GO:0003419
Parent terms: is a cell population proliferation; part of growth plate cartilage development
